Organism: Mus musculus
Source: miEAA, GO Annotations indirect mature

microRNAs (17):
- mmu-miR-3473a
- mmu-miR-301b-3p
- mmu-miR-741-3p
- mmu-miR-185-5p
- mmu-miR-758-3p
- mmu-miR-669b-5p
- mmu-miR-15a-5p
- mmu-miR-223-3p
- mmu-miR-324-3p
- mmu-miR-425-5p
- mmu-miR-181a-5p
- mmu-miR-149-5p
- mmu-miR-9-5p
- mmu-miR-882
- mmu-miR-136-5p
- mmu-miR-1298-5p
- mmu-miR-340-5p

microRNA set: ATP-dependent protein binding (GO:0043008)
